Organism: Homo sapiens
Source: Probes & Drugs

Targets (4):
- ADORA1 (adenosine A1 receptor): antagonist; biochemical pActivity 5.0
- ADORA2A (adenosine A2a receptor): antagonist; biochemical pActivity 5.0
- ADORA2B (adenosine A2b receptor): antagonist; biochemical pActivity 9.39; cellular pActivity 9.19
- ADORA3 (adenosine A3 receptor): antagonist; biochemical pActivity 5.0

Compound: PSB 603
